# NONHSAG014373

Organism: Homo sapiens
Source: miEAA, NPInter mature

microRNAs (34):
hsa-miR-4676-3p hsa-miR-106a-3p hsa-miR-93-3p hsa-miR-196b-3p hsa-miR-3529-5p hsa-miR-106b-3p hsa-miR-424-5p hsa-miR-4500 hsa-miR-497-3p hsa-miR-195-3p hsa-miR-452-3p hsa-miR-526b-3p hsa-miR-6088 hsa-miR-96-5p hsa-miR-877-3p hsa-miR-892c-3p hsa-miR-15b-5p hsa-miR-503-3p hsa-miR-16-1-3p hsa-miR-143-3p hsa-miR-519d-3p hsa-miR-4735-5p hsa-miR-20b-3p hsa-miR-1197 hsa-miR-423-5p
hsa-miR-18a-3p hsa-miR-186-3p hsa-miR-3184-3p hsa-miR-4770 hsa-miR-379-3p hsa-miR-431-5p hsa-miR-5195-3p hsa-miR-493-5p hsa-miR-18b-5p
